Gene set: Cervical Cancer
Species: Homo sapiens
Database: Enrichr library MAGMA Drugs and Diseases
Set type: genes mapped to variants associated with a trait
Resource: https://github.com/nybell/drugsets/tree/main/DATA/GENESETS

Genes (15):
- ABCB1 (ATP binding cassette subfamily B member 1)
- ABCG2 (ATP binding cassette subfamily G member 2 (JR blood group))
- AKT1 (AKT serine/threonine kinase 1)
- ALK (ALK receptor tyrosine kinase)
- ATRX (ATRX chromatin remodeler)
- BDNF (brain derived neurotrophic factor)
- DDO (D-aspartate oxidase)
- MUC16 (mucin 16, cell surface associated)
- PIK3CA (phosphatidylinositol-4,5-bisphosphate 3-kinase catalytic subunit alpha)
- PTEN (phosphatase and tensin homolog)
- RB1 (RB transcriptional corepressor 1)
- TOP1 (DNA topoisomerase I)
- TOP1MT (DNA topoisomerase I mitochondrial)
- TP53 (tumor protein p53)
- TYMS (thymidylate synthetase)
